# Cp

Organism: Mus musculus
Source: miEAA, miRTarBase mature

microRNAs (2):
- mmu-miR-203-3p
- mmu-miR-129-5p
